# NR2F1 (nuclear receptor subfamily 2 group F member 1)

Organism: Homo sapiens
Source: ChEA3 tissue library, breast
Content: genes co-expressed with the factor in samples of this tissue

Co-expressed genes (300):
MMRN2, FGFR3, SIM2, AC104532.2, GATA2, ZSCAN5B, TACC3, GABRA3, NAT14, IGF2, CNNM1, NEUROG2, APMAP, HES6, MDK, IGHV3-13, MAP1B, NRK, ZCCHC24, SOX2, LRRC10B, NXPH4, FZD4, DPYSL5, NT5DC2,
ZFTA, SNCG, LDB3, HIC1, CHST1, SPRY1, DALRD3, MFSD2A, SORCS1, CAB39L, DUSP4, P3H3, GPT2, SNX21, HCRTR2, BRD3, KANK2, UNC93B5, RPH3AL, PTPRN2, TRIOBP, TCEAL9, EFEMP2, NHERF2, TMEM8B,
METAP2, SOX11, GNAI2, ZNF579, SLC2A10, WDTC1, CRAT, RECK, CATSPERH, IGFBPL1, URAHP, POM121L9P, AC027612.6, DCN, CERCAM, CREB3L1, LHFPL6, PTGDR2, ZDHHC3, MFAP4, LRRC26, EFS, TMEM184B, KCNJ12, PIN4,
RTF1, ZNF541, NFATC4, PDGFRB, SIX1, CHRNE, AR, EMID1, LAMB2, SLC22A17, LCMT2, FAM133A, MICU3, SLC44A4, ADGRA2, LAMA4, SMIM29, H2AZP5, RHOJ, ADAM33, CCDC80, PLPP3, NID2, RPL7P33, ZNF395,
OLFML1, RP11-810D13.1, HABP4, RPSAP52, SERPING1, MKNK2, IGKV2D-28, DNMT3A, IGHA2, MRGPRF, VAMP2, CTBP1, ERP29, IL1R1, MAFF, ISLR, RP11-324H7.1, VDAC1P8, JAM2, CNNM2, RP11-290O12.1, MTCYBP4, CENPB, POLR3GL, KIF1A,
ABI3BP, PCOLCE, PLTP, PDGFRA, NID1, C1R, WBP4, CTD-2550O8.5, ENPP2, TMEM129, PCDH18, ITGBL1, CFH, MIMS3P, OGN, SNRNP27, DLEC1, ISM1, ZEB1, RERE, OAF, LARP6, SLIT3, CWC15, PDGFRL,
IGKV1OR9-1, GABARAP, IGSF10, DRD4, ZNF580, CTD-2542C24.14, NKX2-2, DND1, FAM13A, ZBED3, IGFBP7, COL6A1, PLD4, PLXND1, HPSE2, COL14A1, LMOD1, PRKAA2, MT-ATP6, SPARCL1, CCNO, ASIC1, BTN3A2, CXorf51A, CALCRL,
SIRT3, CMTM3, LSMEM2, CXCL12, TK2, SNED1, SLITRK5, HEY1, POFUT4, NAGK, RP11-354K4.1, JCAD, OR7C1, MSRB3, FBLN1, JCHAIN, KLF2, EMILIN1, RGL1, MC5R, C1S, TULP3, RPS6KA6, CTTNBP2, ARHGEF40,
CORT, GRAMD4, NEUROD1, PLSCR4, NABP1, HOXD9, PABPN1, MT-ND1, CPZ, SMC1B, CLDN22, LRRC69, SAR1A, COL6A2, SERPINF1, CIRSR, PPP6R2, TCN2, SSPN, ACTA2, RPS26, FBLN5, AC009502.1, IRF2BPL, AHDC1,
CHN2, CD248, RP11-484L7.1, FRG1, SCAMP4, PLEKHA3, MYCN, CNRIP1, TIMP2, CPXM2, PODN, TBC1D3I, DKK2, ZNF502, SYF2, HMGB1P21, DLC1, DYNC2I1, ING2, PGM2L1, COL6A3, H6PD, KLK12, HMGB1P3, DZIP1L,
TTC1, RPL28, AP3D1, SSC5D, HMGN1P8, SIX2, FASN, CPNE2, SELENON, CASTOR1, STIMATE-MUSTN1, MYADM, GAL3ST2, RAB13, ATAD3C, TAF10, NCALD, ZNF865, RP11-38O23.4, BICC1, FKBP7, NFIA, TMEM127, EPN1, GOLGA6L10,
TCF7L2, LAMA2, FILIP1L, ISYNA1, IGF1, ANO8, SKI, TGFB1I1, B4GALT5, DCHS1, EIF2S2, KLK11, CD34, RPLP1, FLOT1, ENG, MAGED4, TMEM119, MOCS1, RPS6KA2, LDB2, SASH1, TBX15, DGLUCY, CYB5R3
